KLF14 (Homo sapiens): relations recorded in MSigDB transcription factor motif sets

KLF14 has its expression controlled by CUX1; FOXF2; FOXM1; GATA1; HNF1A; HOXA9; IL10; IRF1; LHX3; MECOM; MEF2A; MEIS1; NR1H4; PAX3; PAX4; POU3F1; RXRB; SP1; SP3; STAT1; STAT2; TGIF1; VSX1; ZEB1.